Acne
Homo sapiens, Harmonizome dataset DISEASES Text-mining Gene-Disease Association Evidence Scores 2025

A chronic disorder of the pilosebaceous apparatus associated with an increase in sebum secretion. It is characterized by open comedones (blackheads), closed comedones (whiteheads), and pustular nodules. The cause is unknown, but heredity and age are predisposing factors. (Experimental Factor Ontology, EFO_0003894)

Set type: disease
Association: gene-disease associations from automated text-mining of biomedical literature
Measurement: association by text-mining

Genes (829):
SHBG, PSTPIP1, POMC, INS, IL1B, TNF, IL6, IL1A, CXCL8, TLR2, IGF1, PRL, AMH, IL17A, FLG, CYP21A2, FLG2, GNRH1, MEFV, NCSTN, RARS1, CAMP, IL10, DEFB4A, AR,
RARG, CRP, IFNG, CYP17A1, NLRP3, INSM1, LPIN2, PSENEN, CYP19A1, TGFB1, EGFR, PSTPIP2, PPARG, CRH, IL4, ELN, TLR4, MTOR, S100A7, MMP1, MMP9, CD4, CASP1, IL18, AKT1,
IL22, GPT, ALB, IL1RN, CYP11B1, JAK1, PTGS2, IL36RN, RARB, TAC1, TYR, IL13, MVK, RNASE7, IL36R, LEP, SREBF1, DEFB103A, FOXO1, NOD2, DCD, KLK5, RARA, CYP26A1, ART1,
ADIPOQ, NFKB1, EGF, PIK3CA, IL2, AHR, IVL, CD8A, PIK3CG, PIK3CD, PIK3CB, CARD14, ESR1, INSR, MC5R, TYK2, CYP11A1, IL31, NLRP12, DENND1A, MC1R, SRD5A2, LHCGR, FGF7, CCL2,
CSF2, HSD3B1, PTPRN, IL5, MMP3, JUN, TP53, CYP3A4, KRT16, CYP1A1, LTF, KRT10, TSLP, HSD3B2, CRABP2, KISS1, DEFB4B, MMP2, SERPINA6, PPIG, DEFB1, STAT3, JAK2, JAK3, GPX8,
GPX2, NR3C1, GPX3, GPX5, GPX6, GPX7, FGF2, TRPV1, ACE, OVOL1, MITF, REN, KRT1, ICAM1, S100A7A, PPARA, STAR, IFNA1, RETN, IL17F, FN1, CASP3, IL19, FSHR, TIMP1,
SRD5A1, TNFRSF1A, NLRP1, MPO, IL33, NLRC4, NFKBIA, GAPDH, KRT17, MAPK3, ERBB4, HMOX1, ESR2, PGR, PXDN, TRPV3, PXDNL, BCL2, NR3C2, CYP26B1, CXCL10, CTNNB1, FGF10, IL1R1, HSD11B2,
IGFBP3, MC2R, CRABP1, FGF8, HSD17B3, GPT2, RBP1, PPARD, PDE4A, ACTB, CXCL1, ERBB2, FBLIM1, PTPN12, FGF9, CCL20, NFE2L2, NGF, SERPINB1, GCG, FGF5, AQP3, FGF18, PSEN1, FGF6,
PIK3C2A, CYP11B2, FGF22, BRAF, FGFR2, FGF16, FGF20, FGF17, FGF4, FGF3, RETNLB, MYD88, AKR1C3, CCL5, TYRP1, COL1A2, IL26, ATP12A, SLC2A4, ATP4A, CRHR1, PIK3C3, IGFBP1, SRC, IRS1,
FOXP3, KRT79, STAT1, PTH, KRAS, DHRS11, TNFAIP3, CSF3, TGFB2, AP1S3, TLR1, IL4R, SIRT1, KRT15, APH1A, ERBB3, CYP1A2, XPR1, TGFA, WDR1, GNLY, APOB, CD1D, PRTN3, BDNF,
DEFB104A, RBP2, IL17RA, CD68, TMEM131, CD1C, FOS, KRT14, PRKACA, SELE, SERPING1, ALDH1A2, IGF1R, TAC3, AIM2, TRPA1, CCL17, LCN2, GHRL, HSD17B1, CD1B, CXCL9, CYP2D6, LRAT, MMP8,
DCT, NPY, SULT2A1, IFNB1, SCD, STRA6, DCLRE1A, PRKACG, RBP4, PRKACB, SST, H6PD, HMGCR, TRPV4, DEFB104B, FOXO3, IL36G, CD1A, TIMP2, IL15, KRT6A, WAS, KNG1, APP, KIT,
NR5A1, IL37, TGFB3, CASP14, PRKAR1A, TLR9, KRT5, HLA-B, CYP26C1, EDN1, ALOX5, HSD11B1, POGLUT1, FADS2, KISS1R, CKM, CYCS, AGT, HIF1A, CD1E, FSHB, TLR7, CKMT2, DSG1, CKMT1B,
LOX, OPN3, VCAM1, CKB, CYP2C9, TSC2, BAX, PTEN, KEAP1, KLK3, VIP, DSC1, CREB1, HTN3, TNFSF11, LRIG1, GSR, APH1B, TGM1, PLG, FBN3, IFNA2, GNRHR, CCL3, SPINK5,
KLK7, PNLIP, CYP2C19, MAPK8, BGLAP, DPP4, IL17C, ELANE, TLR3, G6PD, CASP8, TACR3, TLR6, RPS6KB1, CCL22, CCK, IL24, CXCL2, PTGS1, CCN2, SYP, PYCARD, NQO1, MMP13, HSP90AB1,
PRR4, COL1A1, PLIN2, HDAC9, FASLG, NR1H3, IL9, SAA1, CYP2B6, AOPEP, KDR, SOX9, NAMPT, XDH, IFNA21, AFP, HSP90AA1, IFNA17, PTPRC, LPL, RET, IFNA4, IFNA14, HPGD, IFNA6,
IFNA5, HSPD1, EPO, NOS2, IL23R, IFNA16, APOE, IGF2, CD274, IFNA7, AREG, IFNA10, RAD51, IFNA8, IL3, CRHR2, TG, IFNA13, SLCO2A1, KITLG, CAPN10, IL23A, CCND1, PCNA, CLDN1,
OXT, IL38, CDSN, S100A12, PI3, C3, F2, AMY1B, TRPM8, ACE2, NR1I2, HBEGF, ACHE, HSD17B6, IL1RAP, MMP12, GJB2, AMY2A, RHO, CCL4, SERPINE1, CHGA, CASP9, NTRK1, APOA1,
PPARGC1A, OTULIN, SYK, IL7, GATA6, GLP1R, ALDH1A3, CD207, CD86, GDF9, IL16, ANXA5, GSK3B, CLDN7, TPO, CD36, AMY2B, IRAK1, IKBKB, MC4R, BBOX1, MAOA, OCLN, NR1H4, CTSS,
STAT6, PSMB8, TRAF6, ADA2, DHRS9, CDKN2A, CTLA4, NOD1, EREG, PLCG2, CD34, EPGN, HGF, LALBA, PECAM1, TRPV2, ITGAX, SMAD3, IL36B, CYB5A, FGF13, FST, SMAD2, PKN1, CDH1,
MAOB, FAAH, HMGB1, MLST8, SESN3, SULT1B1, IL18BP, DDB2, HP, CD80, SCARB1, HSPA4, BCHE, HSD17B2, STAT4, EIF2AK3, ITGAM, MEN1, NR0B1, RAB5B, MYC, CD44, CHUK, MRGPRX2, ALK,
TXN, CXCR3, GSDMD, CYP1B1, PRPF38A, FOXL2, TNFRSF10A, IL36A, RARRES2, POFUT1, IL31RA, PSEN2, TJP1, TCHH, CALB2, NRAS, FCGR3A, MGLL, FES, TRAF3IP2, CXCL12, SELL, PDE11A, SRY, FMR1,
RDH5, AVP, SAA2, FFAR2, STAT5B, GPR55, TSC1, STAT5A, ELOVL7, MAP2K1, SHH, GZMB, CEACAM5, LTA, NGFR, GNAS, CD40, HLA-DRB1, PAPSS2, MAPK1, MAPK11, TRH, CYP2C8, MAPK8IP1, MGAM,
GOLGA7B, FCGR3B, MAPK14, IFIH1, CASP5, TNIP1, NCAM1, ITLN1, MT1E, SULT1C3, RELA, PTCH1, FASN, CTSG, PLIN1, ALDH1A1, IL11, F3, CYP51A1, NOTCH1, PARP1, POMP, STS, CALM3, FKBP1A,
TNFRSF1B, DNAL1, THADA, MPZL3, BIRC5, SI, GH1, IL32, MME, CP, ERV3-1, CCL18, ERVFRD-1, DCN, RXRA, GHR, SERPINA1, EPRS1, RIPK2, BTC, CMA1, CALML3, CALML5, FECH, PSMA3,
TNFSF13B, SPP1, PDYN, CALML6, CARD18, SULT1C4, DHFR2, ACRV1, CD163, STING1, SARM1, UCP1, FDFT1, SP9, SMPD1, SCARB2, TOX3, LIPE, FDXR, NELFCD, DHFR, RHOA, CALML4, ANOS1, BMP15,
MMP7, ERVW-1, IRAK4, CCL11, CRHBP, GPR119, CXCR2, IDO1, IL13RA1, DGAT1, TTR, KLKB1, SERPINB4, ABCA12, ERAP1, FPR2, ASIP, H3-4, AMHR2, GATA3, XIAP, HAS2, LTA4H, CYP27B1, OPRM1,
CYBB, CCL27, CD83, NAPEPLD, PDGFRB, HTATIP2, TACR1, LPO, SDR9C7, GIP, CSH2, TLR5, TRIP10, REL, COL3A1, HBD, LPIN1, PDCD1, RDH10, WNT4, ATP7A, S100A8, TREM2, CSH1, NFE2,
CYB5B, CCNL2, SLPI, IL18RAP, KRT6B, GLB1, PLPP2, MIF, HAMP, IL7R, PDE8B, NF1, STAT2, FGF1, RHEB, PYY, NOS3, CD19, FGFR1, C4A, H3-3B, COL17A1, H3-5, ARMC5, CDKN1A,
HRAS, CDC42, POR, CXCR4, LGR6, CXCL11, H3C12, TPMT, H3C13, IL18R1, TNFRSF11B, GH2, LACC1, HRH4, TRIB3, CGAS, PRF1, SRD5A3, PKN2, POSTN, CDK2, CD2, IRF3, IL25, PDGFRA,
KRT2, TMPRSS2, CCRL2, ODC1, LIPN, ABCG2, SAMHD1, FABP5, PTPN1, SOCS3, DICER1, ABL1, AGRP, NRIP1, SMNDC1, MUC1, PROKR2, MAF, NR4A1, INSL3, LDLR, CNR1, BMP4, CLEC7A, KRT6C,
VPS11, CD28, CTRB2, DUOX1, IL2RA, ODF1, VEGFD, CXCR1, KRT7, RPTN, CARD8, HNF4A, MRAP, BMP2, PSMB4, HTR1A, DNAH8, PTPN6, CTRB1, IL12RB1, BRCA1, HSPB3, TLR8, LIPC, PON1,
IRS2, KRT75, MAPK13, NR1D1, SMAD7, CYP2E1, LSP1, RPE65, ZP1, LPP, FBN1, CCR6, FLT1, CEBPB, S100A9, MAPK12, CSF1, PRDM1, LBR, CTSB, GLI2, UGT1A6, PNPLA2, CCR7, GRB2,
RPTOR, F2RL1, IKBKG, CD40LG
